ACOT8 (Homo sapiens): relations recorded in MSigDB transcription factor motif sets

ACOT8 has its expression controlled by ESRRA; HNF4A; NR2F2; PAX4; PITX2; PPARA; PPARG; VDR.